Gene set: Teniposide
Species: Homo sapiens
Database: Harmonizome dataset HMDB Metabolites of Enzymes
Link: http://www.hmdb.ca/metabolites/HMDB14587
Set type: metabolite
Association: protein-metabolite associations by manual literature curation
Measurement: association by literature curation

Genes (7):
ABCC6, ABCG2, CYP2C19, CYP2C9, CYP3A4, CYP3A5, TOP2A
